Transcription factor: ZNF395 (zinc finger protein 395)
Species: Homo sapiens
Database: ChEA3 tissue library, colon
Content: genes co-expressed with the factor in samples of this tissue

Co-expressed genes (300):
ALDH18A1 FAM13A DUSP16 EPB41L4B FAHD2P1 PPARG NDRG1 PGM1 PFKFB4 IGSF3 KDM3A RAB11FIP1 AKAP1 ATP7B PLEKHH1 AK4 PTPRF HEPH GUCY2C CMTM4 EGLN3 CASK SH3BGRL2 ZKSCAN1 SREBF2
SLC67A2 SLC9A2 PWWP2A AFDN TBL1Y CLMN PIK3C2B DTX4 PREP MLEC IHH XK SORL1 SNX30 EPCAM COQ8A ACSS2 RAVER2 CDH17 GALM PLIN2 ATP8B1 KHNYN CHPT1 GCNT1
RAB11FIP4 MYO1D KCNK5 ADCY6 MYO5B PPARA CKB EHF FBXO34 NBR1 OTX2 SOWAHB HNF4A ACVR1B MXI1 PANK3 SERINC5 FAM47E-STBD1 GPBP1L1 PFKL DSP GABRA2 FZD5 PTPN3 ARHGAP44
DSG2 CA9 UNC93A CHDH ERBB3 PLEKHG6 ATP10B ERBB2 AC139103.1 PDE8A LCN15 BNIP3 TMEM94 HNF1A ANKRD9 ATE1 CDH1 NEURL1B CDS1 PGK1 USH1C GGT7 LETMD1 ATP1A1 PTBP3
PKDCC CPT1A DNM2 KDM3B FGFR2 USP54 ARHGEF10L TEF AUTS2 ATP8A1 MYB WSCD2 ANKH KRCC1 NCK2 NHSL3 WDR45B PLCH1 LGALS4 FAM110C PPFIA4 HADHA ERLIN2 MBOAT1 VIL1
LRP1 PTPRR RIMKLA SEMA4G SLC6A8 NNAT HMGCR SLC26A2 PANK1 EPHX2 PGRMC1 HMGCS2 SUCLG2 DDR1 HILPDA ENO2 DAB2IP LRATD1 GNE GALNT12 SGK2 KIAA1671 GPA33 PRELID2 CD24
CRYBG1 RNF138P1 ACAD10 IRF6 PFKFB2 SEMA5A RALGPS1 CNOT1 CTNND1 ARFGEF2 HOOK2 ABR EML4 TLCD4 MAST2 NPEPPS PLEKHG3 NIPSNAP1 THRB FNBP1L VSIG10 LL22NC03-24A12.9 DHX32 FAM53B RNF128
SHROOM3 DENND4C SLC22A23 BRWD3 SEZ6L2 TNIK NR5A2 TDP2 LLGL2 MED28P3 PRSS3P2 DYRK2 TMEM63A SP1 HADH MAPK13 PLOD2 NUMA1 RP13-1032I1.10 ACOX1 AL133244.1 PPIP5K1 PPM1A TMBIM6 SEPSECS
LANCL3 FOXO4 MICAL3 LRRC1 PDXK KLHL36 LGR4 PLEKHA6 SCARB2 VAV3 AGAP1 KIF13B ARHGEF11 ATP1B1 AHNAK FARP2 GFPT1 PSD3 PGPEP1 TRABD2A MYO7B ZC3H11A UGT8 ZDHHC7 ST14
IQGAP2 UQCRC2 FAM219B PLCE1 PEX19 FOXO3 HOOK1 CDHR1 MYH14 PHLPP2 KDM4A NET1 AHCYL1 TOX3 GDE1 KLF3 EGLN1 PGBD5 SLC39A5 TRAK1 AK3 SH3D19 CLSTN1 IL17RB GPR107
ARFGEF3 RGP1 ADGRA3 MINK1 VDAC1 NPPB CDC42EP4 CORO2A DLG3 SLC25A24 VEGFA COL17A1 SLC22A5 MTMR11 CUL7 IDH1 EEF2K SPMIP10 ZNF219 GPI INSR PHKA2 DYNC1LI2 OXSR1 SPINT2
ECPAS TGOLN2 TLN2 CGN PPP1R3G TRIM2 IMPA2 NEO1 NR1I2 BKGD AMACR IL36G NPHS2 KDM5B CDC42BPG MGAT4B MECOM KAT14 SOAT2 ITPR3 SLC44A3 CCND2 TMTC4 PDCD4 ARHGAP42
